# Sexually transmitted infections (not HIV or hepatitis)

Organism: Homo sapiens
Source: Enrichr library PheWeb 2019
Set type: genes mapped to variants associated with a trait
Resource: http://pheweb.sph.umich.edu/

Genes (17):
- HLX (H2.0 like homeobox)
- FAM241A (family with sequence similarity 241 member A)
- UGGT2 (UDP-glucose glycoprotein glucosyltransferase 2)
- C11orf87 (chromosome 11 open reading frame 87)
- RIMBP2 (RIMS binding protein 2)
- KDM4C (lysine demethylase 4C)
- BRD7 (bromodomain containing 7)
- HNRNPA1L2 (heterogeneous nuclear ribonucleoprotein A1 like 2)
- AL133481.1
- KCNG1 (potassium voltage-gated channel modifier subfamily G member 1)
- GALNTL6 (polypeptide N-acetylgalactosaminyltransferase like 6)
- SPATA8 (spermatogenesis associated 8)
- NETO1 (neuropilin and tolloid like 1)
- GATA3 (GATA binding protein 3)
- FGFR2 (fibroblast growth factor receptor 2)
- INPP4B (inositol polyphosphate-4-phosphatase type II B)
- PPFIBP2 (PPFIB scaffold protein 2)
